GO term: U11/U12 snRNP
Species: Sus scrofa
Database: Gene Ontology annotations
Description: A ribonucleoprotein complex that is formed by the association of the U11 and U12 small nuclear ribonucleoproteins.
Identifier: GO:0034693
Synonyms: snRNP U11/U12
Parent terms: is a spliceosomal snRNP complex
Aspect: cellular component
Evidence codes: IEA electronic annotation

Genes annotated directly: part of, IEA (17):
LOC100624586 PDCD7 RNPC3 SF3B2 SF3B3 SF3B4 SF3B5 SF3B6 SNRNP35 SNRNP48 SNRPD1 SNRPE SNRPF SNRPG ZCRB1 ZMAT5 ZRSR2
